Proto-oncogene c-RAF (c-RAF)
Therapeutic Target Database, clinical trial target

Gene: RAF1
Synonyms: cRaf; Raf-1; RAF proto-oncogene serine/threonine-protein kinase; RAF
Class: Kinase
EC number: EC 2.7.11.1
Function: RAF1 activation initiates a mitogen-activated protein kinase (MAPK) cascade that comprises a sequential phosphorylation of the dual-specific MAPK kinases (MAP2K1/MEK1 and MAP2K2/MEK2) and the extracellular signal-regulated kinases (MAPK3/ERK1 and MAPK1/ERK2). The phosphorylated form of RAF1 (on residues Ser-338 and Ser-339, by PAK1) phosphorylates BAD/Bcl2-antagonist of cell death at 'Ser-75'. Phosphorylates adenylyl cyclases: ADCY2, ADCY5 and ADCY6, resulting in their activation. Phosphorylates PPP1R12A resulting in inhibition of the phosphatase activity. Phosphorylates TNNT2/cardiac muscle troponin T. Can promote NF-kB activation and inhibit signal transducers involved in motility (ROCK2), apoptosis (MAP3K5/ASK1 and STK3/MST2), proliferation and angiogenesis (RB1). Can protect cells from apoptosis also by translocating to the mitochondria where it binds BCL2 and displaces BAD/Bcl2-antagonist of cell death. Regulates Rho signaling and migration, and is required for normal wound healing. Plays a role in the oncogenic transformation of epithelial cells via repression of the TJ protein, occludin (OCLN) by inducing the up-regulation of a transcriptional repressor SNAI2/SLUG, which induces down-regulation of OCLN. Restricts caspase activation in response to selected stimuli, notably Fas stimulation, pathogen-mediated macrophage apoptosis, and erythroid differentiation. Serine/threonine-protein kinase that acts as a regulatory link between the membrane-associated Ras GTPases and the MAPK/ERK cascade, and this critical regulatory link functions as a switch determining cell fate decisions including proliferation, differentiation, apoptosis, survival and oncogenic transformation.

Drugs by highest clinical status
Phase 2: Semapimod (modulator); BGB-3245
Phase 1: GDC-5573 (inhibitor); Belvarafenib
